# Cardio-Renal Syndrome

Organism: Homo sapiens
Source: DisGeNET, all sources
Class: Disease or Syndrome

Score 0.1 to 0.3 (1):
HAVCR1

Score below 0.1, mostly text-mined (20):
TWIST1 REN AGT SIRT1 CASP1 CFL1 DECR1 DPP4 F8 MAP3K5 PENK PGF PPARA SLC5A2 TIMP2 VEGFA STC2 KL MYOCD CPP

UMLS: C2242703
